Organism: Mus musculus
Source: Gene Ontology annotations
Aspect: biological process
Evidence codes: IMP mutant phenotype

Genes annotated directly (1):
- Wnt4 (WNT family member 4): acts upstream of or within, IMP PMID:19830824

Further genes annotated to more specific terms (18):
Hes1 Pkd2 Sox9 Gdnf Sox8 Kif26b Wt1 Pax2 Hes5 Pkd1 Smo Lgr4 Sall1 Six2 Fmn1 Pax8 Lhx1 Grem1

GO term: metanephric nephron morphogenesis
The process in which the anatomical structures of the metanephric nephron are generated and organized. A metanephric nephron is the functional unit of the metanephros.
Identifier: GO:0072273
Parent terms: is a nephron morphogenesis; part of metanephros morphogenesis; part of metanephric nephron development
Child terms with annotated genes: metanephric comma-shaped body morphogenesis (3); metanephric nephron tubule morphogenesis (8); metanephric renal vesicle morphogenesis (10); metanephric S-shaped body morphogenesis (4); mesenchymal stem cell maintenance involved in metanephric nephron morphogenesis (1)
